GO term: negative regulation of t-circle formation
Species: Rattus norvegicus
Database: Gene Ontology annotations
Description: Any process that stops, prevents or reduces the frequency, rate or extent of t-circle formation.
Identifier: GO:1904430
Synonyms: down regulation of t-circle formation; down regulation of telomeric circle formation; down-regulation of t-circle formation; down-regulation of telomeric circle formation; downregulation of t-circle formation; downregulation of telomeric circle formation
Parent terms: is a negative regulation of DNA metabolic process; is a negative regulation of cellular component organization; is a regulation of t-circle formation
Regulates: negatively regulates t-circle formation
Aspect: biological process
Evidence codes: IBA biological aspect of ancestor; IEA electronic annotation; ISO sequence orthology

Genes annotated directly (3):
- Terf2 (telomeric repeat binding factor 2): involved in, IEA; ISO
- Rtel1 (regulator of telomere elongation helicase 1): involved in, IBA; IEA; ISO
- Xrcc5 (X-ray repair cross complementing 5): involved in, ISO
